GO term: leukocyte differentiation
Species: Mus musculus
Database: Gene Ontology annotations
Description: The process in which a relatively unspecialized hemopoietic precursor cell acquires the specialized features of a leukocyte. A leukocyte is an achromatic cell of the myeloid or lymphoid lineages capable of ameboid movement, found in blood or other tissue.
Identifier: GO:0002521
Synonyms: immune cell differentiation; leucocyte differentiation
Parent terms: is a cell differentiation; part of hemopoiesis
Child terms with annotated genes: myeloid leukocyte differentiation (182); mononuclear cell differentiation (416)
Aspect: biological process
Further genes annotated only to more specific terms: 482
Evidence codes: IBA biological aspect of ancestor; IEA electronic annotation; IMP mutant phenotype; ISO sequence orthology; ISS sequence or structural similarity

Genes annotated directly (11):
- Calcr (calcitonin receptor): involved in, IEA
- Cited2 (Cbp/p300-interacting transactivator, with Glu/Asp-rich carboxy-terminal domain, 2): acts upstream of or within, IMP (occurs in liver) PMID:17644732
- Coa5 (cytochrome C oxidase assembly factor 5): acts upstream of or within, IMP PMID:36301669
- Cox10 (heme A:farnesyltransferase cytochrome c oxidase assembly factor 10): acts upstream of or within, IMP PMID:36301669
- Id2 (inhibitor of DNA binding 2): acts upstream of or within, IMP (occurs in spleen) PMID:12532109
- Rras (RAS oncogene related): involved in, IEA; ISO
- Sco1 (SCO1 cytochrome c oxidase assembly protein): acts upstream of or within, IMP PMID:36301669
- Srf (serum response factor): acts upstream of or within, IMP PMID:20709909
- Tet2 (tet methylcytosine dioxygenase 2): involved in, ISS; IEA; ISO
- Tox (thymocyte selection-associated high mobility group box): involved in, IBA
- Zfpm1 (zinc finger protein, multitype 1): involved in, IEA
